Organism: Mus musculus
Source: miEAA, GO Annotations indirect mature

microRNAs (35):
- mmu-miR-665-3p
- mmu-miR-429-3p
- mmu-miR-5106
- mmu-miR-876-5p
- mmu-miR-881-3p
- mmu-miR-759
- mmu-miR-188-5p
- mmu-miR-3089-5p
- mmu-miR-495-3p
- mmu-miR-1199-5p
- mmu-miR-669e-5p
- mmu-miR-709
- mmu-miR-706
- mmu-miR-339-5p
- mmu-miR-374c-5p
- mmu-miR-1954
- mmu-miR-363-5p
- mmu-miR-694
- mmu-miR-10a-5p
- mmu-miR-3065-5p
- mmu-miR-200c-3p
- mmu-miR-3082-5p
- mmu-miR-804
- mmu-miR-410-3p
- mmu-miR-136-5p
- mmu-miR-452-3p
- mmu-miR-1195
- mmu-miR-298-5p
- mmu-miR-10b-5p
- mmu-miR-200b-3p
- mmu-miR-344d-3p
- mmu-miR-15a-5p
- mmu-miR-1192
- mmu-miR-344e-3p
- mmu-miR-431-5p

microRNA set: deSUMOylase activity (GO:0016929)
